Curated Gene Ontology annotations of one organism
Evidence codes: IDA direct assay; ISS sequence or structural similarity

extracellular region (cellular component, GO:0005576)
- B5G6H2 (Carwaprin-a): located in, ISS
- B5L5P0 (Carwaprin-b): located in, ISS
- P81428 (Venom prothrombin activator trocarin-D): located in, IDA PMID:10397729
- Q3HXX8 (Venom nerve growth factor 1): located in, ISS
- Q3HXX6 (Venom nerve growth factor 3): located in, ISS
- Q3HXX5 (Venom nerve growth factor 4): located in, ISS
- Q3HXX7 (Venom nerve growth factor 2): located in, ISS
- Q3HXX4 (Venom nerve growth factor 5): located in, ISS

metalloendopeptidase inhibitor activity (molecular function, GO:0008191)
- Q3HXX8: enables, ISS
- Q3HXX6: enables, ISS
- Q3HXX5: enables, ISS
- Q3HXX7: enables, ISS
- Q3HXX4: enables, ISS

serine-type endopeptidase activity (molecular function, GO:0004252)
- P81428: enables, IDA PMID:10397729

venom-mediated blood coagulation (biological process, GO:0044469)
- P81428: involved in, IDA in interaction with taxon 9606 PMID:10397729

venom-mediated disruption of cell wall in another organism (biological process, GO:0044278)
- B5G6H2: involved in, ISS
- B5L5P0: involved in, ISS

Organism: Tropidechis carinatus
